# Csnk1a1

Organism: Mus musculus
Source: miEAA, miRTarBase mature

microRNAs (5):
- mmu-miR-24-3p
- mmu-miR-149-5p
- mmu-miR-425-5p
- mmu-miR-297a-5p
- mmu-miR-155-5p
